# serine family amino acid biosynthetic process

Organism: Dictyostelium discoideum
Source: Gene Ontology annotations
Aspect: biological process
Evidence codes: ISS sequence or structural similarity

The chemical reactions and pathways resulting in the formation of an amino acid derived from 3-phosphoglycerate (L-serine, glycine, L-cysteine and L-homocysteine).

Genes annotated directly (2):
- serA (3-phosphoglycerate dehydrogenase): acts upstream of or within, ISS
- serC (phosphoserine aminotransferase): acts upstream of or within, ISS

Further genes annotated to more specific terms (9):
agxt, cysA, cysB, cysK, DDB_G0282867, lpd, serB, shmt1, shmt2

Identifier: GO:0009070
Synonyms: serine family amino acid anabolism; serine family amino acid biosynthesis; serine family amino acid formation; serine family amino acid synthesis
Parent terms: is a amino acid biosynthetic process; is a carboxylic acid biosynthetic process
Child terms with annotated genes: glycine biosynthetic process (3); L-serine biosynthetic process (4); L-cysteine biosynthetic process (4); L-homocysteine biosynthetic process (1)
